# terminal branching, open tracheal system

Organism: Drosophila melanogaster
Source: Gene Ontology annotations
Aspect: biological process
Evidence codes: HMP high-throughput mutant phenotype; IEA electronic annotation; IGI genetic interaction; IMP mutant phenotype

Formation of terminal branches in the open tracheal system. These are long cytoplasmic extensions that form fine tubules that transport oxygen directly to the tissues. An example of the process is found in Drosophila melanogaster.

Genes annotated directly (28):
- Vha100-1 (Vacuolar H[+] ATPase 100kD subunit 1): involved in, IMP PMID:25977367
- Cds (CDP-diacylglycerol synthase): involved in, HMP PMID:21750678
- Ras85D (Ras oncogene at 85D): involved in, IMP PMID:25061859
- Lam (Lamin): involved in, IMP PMID:11533666
- Rheb (Ras homolog enriched in brain): involved in, IMP PMID:25977367
- aPKC (atypical protein kinase C): involved in, IMP PMID:25977367
- heca (headcase): involved in, IMP PMID:9531534
- Nsf2 (N-ethylmaleimide-sensitive factor 2): involved in, HMP PMID:21750678
- Zpr1 (Zpr1): involved in, IMP PMID:23029159
- Raf (Raf oncogene): involved in, IMP PMID:25061859
- bnl (branchless): involved in, IMP PMID:21385762; IMP PMID:25258210; IMP PMID:8978613; IGI with bnl PMID:9458049
- Vha26 (Vacuolar H[+]-ATPase 26kD subunit): involved in, HMP PMID:21750678; IMP PMID:25977367
- VhaAC39-1 (Vacuolar H[+] ATPase AC39 subunit 1): involved in, IMP PMID:25977367; IEA
- CCT3 (Chaperonin containing TCP1 subunit 3): involved in, HMP PMID:21750678
- Dsor1 (Downstream of raf1): involved in, IMP PMID:25061859
- VhaPPA1-1 (Vacuolar H[+] ATPase PPA1 subunit 1): involved in, IMP PMID:25977367
- VhaAC39-2 (Vacuolar H[+] ATPase AC39 subunit 2): involved in, IMP PMID:25977367; IEA
- mTor (mechanistic Target of rapamycin): involved in, IMP PMID:25977367
- rhea (rhea): involved in, HMP PMID:21750678
- par-6 (par-6): involved in, IMP PMID:25977367
- TSG101 (Tumor susceptibility gene 101): involved in, HMP PMID:21750678
- Hph (HIF prolyl hydroxylase): involved in, HMP PMID:21750678
- rl (rolled): involved in, IMP PMID:25061859
- Zyx (Zyxin): involved in, IMP PMID:20648572
- Vha13 (Vacuolar H[+] ATPase 13kD subunit): involved in, HMP PMID:21750678; IMP PMID:25977367
- bs (blistered): involved in, IMP PMID:8625824
- noc (no ocelli): involved in, IMP PMID:12117809
- btl (breathless): involved in, IMP PMID:8541215; IMP PMID:8918892

Identifier: GO:0007430
Synonyms: terminal branching of trachea, cytoplasmic projection extension
Parent terms: is a branching involved in open tracheal system development
